Fam78b
Mus musculus, miEAA, miRTarBase mature

microRNAs (12):
- mmu-miR-101c
- mmu-miR-15a-5p
- mmu-miR-223-3p
- mmu-miR-329-3p
- mmu-miR-344f-5p
- mmu-miR-362-3p
- mmu-miR-465a-3p
- mmu-miR-465b-3p
- mmu-miR-465c-3p
- mmu-miR-466i-3p
- mmu-miR-664-3p
- mmu-miR-758-3p
